# allantoin transport

Organism: Arabidopsis thaliana
Source: Gene Ontology annotations
Aspect: biological process
Evidence codes: IDA direct assay; IEA electronic annotation

The directed movement of allantoin, (2,5-dioxo-4-imidazolidinyl)urea, into, out of or within a cell, or between cells, by means of some agent such as a transporter or pore.

Genes annotated directly (5):
- UPS1 (ureide permease 1): acts upstream of or within, IDA PMID:11971139
- UPS2 (ureide permease 2): involved in, IDA PMID:15308648
- UPS3 (ureide permease 3): involved in, IEA
- UPS4 (ureide permease 4): involved in, IEA
- UPS5 (ureide permease 5): involved in, IEA

Identifier: GO:0015720
Synonyms: allantoin transmembrane transport
Parent terms: is a nitrogen compound transport
